# short-rib thoracic dysplasia 9 with or without polydactyly

Organism: Homo sapiens
Source: Rat Genome Database disease ontology annotations
Evidence codes: IAGP association of genotype and phenotype; ISS sequence or structural similarity

An asphyxiating thoracic dystrophy that has material basis in homozygous or compound heterozygous mutation in the IFT140 gene on chromosome 16p13.

Genes annotated directly (2):
- IFT140 (intraflagellar transport 140): IAGP from ClinVar; IAGP from OMIM; IAGP from ClinVar PMID:16199547; 11 more
- WDR19 (WD repeat domain 19): IAGP from ClinVar PMID:25741868

Identifier: DOID:0110097
Synonyms: conorenal dysplasia; conorenal syndrome; Mainzer-Saldino chondrodysplasia; Mainzer-Saldino disease; Mainzer-Saldino syndrome; MZSDS
Parent terms: is a asphyxiating thoracic dystrophy; is a autosomal recessive disease; is a cerebellar ataxia; is a retinitis pigmentosa
